nephronophthisis
Rattus norvegicus, Alliance of Genome Resources disease annotations

A kidney disease that is characterized by a chronic tubulointerstitial nephritis that progress to terminal renal failure during the second decade (juvenile form) or before the age of 5 years (infantile form) resulting from dysfunction of ciliary proteins (ciliopathy).

Identifier: DOID:12712
Synonyms: medullary cystic disease; medullary cystic kidney
Parent terms: is a autosomal recessive disease; is a cystic kidney disease
Child terms with annotated genes: nephronophthisis 1 (1); nephronophthisis 2 (1); nephronophthisis 3 (1); nephronophthisis 4 (1); nephronophthisis 7 (1); nephronophthisis-like nephropathy 1 (1); nephronophthisis 11 (1); nephronophthisis 12 (1); nephronophthisis 9 (1); nephronophthisis 13 (1); nephronophthisis 14 (1); nephronophthisis 15 (1); nephronophthisis 16 (1); nephronophthisis 18 (1); nephronophthisis 19 (1); nephronophthisis 20 (1)
Evidence codes: IEA electronic annotation

Associated genes (16):
- Ahi1 (Abelson helper integration site 1): implicated via orthology, IEA based on Ahi1 (Mmu)
- B9d1 (B9 domain containing 1): implicated via orthology, IEA based on mksr-1 (Cel)
- Cep290 (centrosomal protein 290): implicated via orthology, IEA based on Cep290 (Mmu)
- Cntrl (centriolin): implicated via orthology, IEA based on Cntrl (Mmu)
- Ift54 (intraflagellar transport 54): implicated via orthology, IEA based on ift54 (Dre)
- Iqcb1 (IQ motif containing B1): implicated via orthology, IEA based on IQCB1 (Hsa)
- Nphp1 (nephrocystin 1): implicated via orthology, IEA based on NPHP1 (Hsa), nphp-1 (Cel)
- Nphp3 (nephrocystin 3): implicated via orthology, IEA based on NPHP3 (Hsa)
- Nphp4 (nephrocystin 4): implicated via orthology, IEA based on NPHP4 (Hsa), nphp-4 (Cel)
- Rpgrip1l (Rpgrip1-like): implicated via orthology, IEA based on RPGRIP1L (Hsa)
- Sdccag8 (SHH signaling and ciliogenesis regulator SDCCAG8): implicated via orthology, IEA based on Sdccag8 (Mmu)
- Slc41a1 (solute carrier family 41 member 1): implicated via orthology, IEA based on SLC41A1 (Hsa)
- Tmem67 (transmembrane protein 67): implicated via orthology, IEA based on TMEM67 (Hsa)
- Ttc21a (tetratricopeptide repeat domain 21A): implicated via orthology, IEA based on ift-139 (Cel)
- Ttc21b (tetratricopeptide repeat domain 21B): implicated via orthology, IEA based on ift-139 (Cel)
- Wwtr1 (WW domain containing transcription regulator 1): implicated via orthology, IEA based on Wwtr1 (Mmu)

Further genes annotated to more specific terms (11):
- Mapkbp1 (mitogen activated protein kinase binding protein 1)
- Dcdc2a (doublecortin domain containing 2a)
- Cep164 (centrosomal protein 164)
- Invs (inversin)
- Nek8 (NIMA-related kinase 8)
- Glis2 (GLIS family zinc finger 2)
- Zfp423 (zinc finger protein 423)
- Wdr19 (WD repeat domain 19)
- Anks6 (ankyrin repeat and sterile alpha motif domain containing 6)
- Cep83 (centrosomal protein 83)
- Xpnpep3 (X-prolyl aminopeptidase 3)
